# Catalepsy

Organism: Rattus norvegicus
Source: Rat Genome Database disease ontology annotations
Evidence codes: IEP expression pattern; IMP mutant phenotype; ISO sequence orthology

A condition characterized by inactivity, decreased responsiveness to stimuli, and a tendency to maintain an immobile posture. The limbs tend to remain in whatever position they are placed (waxy flexibility). Catalepsy may be associated with PSYCHOTIC DISORDERS (e.g., SCHIZOPHRENIA, CATATONIC), nervous system drug toxicity, and other conditions.

Genes annotated directly (19):
- Adora1 (adenosine A1 receptor): ISO from CTD PMID:9407998
- Agt (angiotensinogen): ISO from CTD PMID:1034924
- Calca (calcitonin-related polypeptide alpha): ISO from CTD PMID:6293644
- Cck (cholecystokinin): ISO from CTD PMID:2862602
- Cnr1 (cannabinoid receptor 1): ISO from CTD PMID:10318961
- Cnr2 (cannabinoid receptor 2): ISO from CTD PMID:31877572
- Comt (catechol-O-methyltransferase): IMP PMID:12711835
- Drd1 (dopamine receptor D1): ISO from CTD PMID:1365866
- Drd2 (dopamine receptor D2): ISO from CTD PMID:1365866
- Fyn (FYN proto-oncogene, Src family tyrosine kinase): ISO from CTD PMID:16407246
- Gcg (glucagon): ISO from CTD PMID:9798264
- Htr1a (5-hydroxytryptamine receptor 1A): IMP PMID:20508280
- Nts (neurotensin): ISO from CTD PMID:20882060
- Penk (proenkephalin): treatment, IEP PMID:17224239
- Pomc (proopiomelanocortin): ISO from CTD PMID:2999739
- Ppp1r1b (protein phosphatase 1, regulatory (inhibitor) subunit 1B): ISO from CTD PMID:20682746
- Prl (prolactin): ISO from CTD PMID:7197982
- Th (tyrosine hydroxylase): ISO from CTD PMID:10984662
- Trh (thyrotropin releasing hormone): ISO from CTD PMID:2547386

Identifier: DOID:9003805
Synonyms: Anochlesia; Cerea Flexibilitas; Waxy Flexibility
Parent terms: is a Dyskinesias
